Organism: Homo sapiens
Source: Probes & Drugs

Targets (8):
- ALDH1A1 (aldehyde dehydrogenase 1 family member A1): biochemical pActivity 4.6
- KDM4E (lysine demethylase 4E): biochemical pActivity 4.5
- NFKB1 (nuclear factor kappa B subunit 1): biochemical pActivity 5.86
- NFKB2 (nuclear factor kappa B subunit 2): biochemical pActivity 5.86
- NPC1 (NPC intracellular cholesterol transporter 1): biochemical pActivity 5.8
- RAB9A (RAB9A, member RAS oncogene family): biochemical pActivity 6.0
- RELA (RELA proto-oncogene, NF-kB subunit): biochemical pActivity 5.86
- SMN1 (survival of motor neuron 1, telomeric): biochemical pActivity 5.5

Compound: WAY-631252
